Gene list: dlat
Organism: Homo sapiens
Source: Harmonizome dataset GeneRIF Biological Term Annotations
Set type: biological term
Association: gene-biological term associations from literature-supported statements describing functions of genes
Measurement: association by literature curation
dihydrolipoamide S-acetyltransferase. This gene encodes component E2 of the multi-enzyme pyruvate dehydrogenase complex (PDC). PDC resides in the inner mitochondrial membrane and catalyzes the conversion of pyruvate to acetyl coenzyme A. The protein product of this gene, dihydrolipoamide acetyltransferase, accepts acetyl groups formed by the oxidative decarboxylation of pyruvate and transfers them to coenzyme A. Dihydrolipoamide acetyltransferase is the antigen for antimitochondrial antibodies. These autoantibodies are present in nearly 95% of patients with the autoimmune liver disease primary biliary cirrhosis (PBC). In PBC, activated T lymphocytes attack and destroy epithelial cells in the bile duct where this protein is abnormally distributed and overexpressed. PBC enventually leads to cirrhosis and liver failure. Mutations in this gene are also a cause of pyruvate dehydrogenase E2 deficiency which causes primary lactic acidosis in infancy and early childhood.[provided by RefSeq, Oct 2009] (NCBI Entrez Gene Database, 1737)

Genes (2):
DLAT ACAT2
